GO term: negative regulation of citrulline biosynthetic process
Species: Canis lupus familiaris
Database: Gene Ontology annotations
Description: Any process that stops, prevents or reduces the frequency, rate or extent of citrulline biosynthetic process.
Identifier: GO:1903249
Synonyms: down regulation of citrulline anabolism; down regulation of citrulline biosynthesis; down regulation of citrulline biosynthetic process; down regulation of citrulline formation; down regulation of citrulline synthesis; down-regulation of citrulline anabolism
Parent terms: is a negative regulation of small molecule metabolic process; is a regulation of citrulline biosynthetic process; is a negative regulation of amino acid biosynthetic process
Regulates: negatively regulates L-citrulline biosynthetic process
Aspect: biological process
Evidence codes: IEA electronic annotation

Genes annotated directly (1):
- ATP2B4 (ATPase plasma membrane Ca2+ transporting 4): involved in, IEA
